microRNA set: GON7
Species: Homo sapiens
Database: miEAA, miRTarBase mature

microRNAs (45):
- hsa-miR-6771-3p
- hsa-miR-6849-3p
- hsa-miR-5000-3p
- hsa-miR-15b-3p
- hsa-miR-3664-3p
- hsa-miR-4478
- hsa-miR-612
- hsa-miR-548c-3p
- hsa-miR-7849-3p
- hsa-miR-3929
- hsa-miR-7977
- hsa-miR-7107-5p
- hsa-miR-4252
- hsa-miR-6165
- hsa-miR-1234-3p
- hsa-miR-6884-5p
- hsa-miR-3622b-3p
- hsa-miR-939-3p
- hsa-miR-4695-5p
- hsa-miR-5189-5p
- hsa-miR-5690
- hsa-miR-4293
- hsa-miR-4433a-3p
- hsa-miR-4436a
- hsa-miR-4768-3p
- hsa-miR-550b-2-5p
- hsa-miR-510-5p
- hsa-miR-4786-5p
- hsa-miR-302f
- hsa-miR-4793-3p
- hsa-miR-1285-3p
- hsa-miR-3187-5p
- hsa-miR-6860
- hsa-miR-1286
- hsa-miR-512-5p
- hsa-miR-7703
- hsa-miR-661
- hsa-miR-6850-3p
- hsa-miR-1227-3p
- hsa-miR-3622a-3p
- hsa-miR-544b
- hsa-miR-196a-3p
- hsa-miR-7162-3p
- hsa-miR-485-5p
- hsa-miR-6765-3p
